Organism: Saccharomyces cerevisiae S288C
Source: Saccharomyces Genome Database phenotype annotations

Genes whose perturbation gives this phenotype (1):
- CLN2 (cyclin CLN2): activation, classical genetics, synchronized by elutriation PMID:9738503

Phenotype: cell cycle passage through START: increased rate
Passage of cells through cell cycle control point or checkpoint located late in the G1 phase of the mitotic cell cycle just prior to S phase entry; passage through START results in commits cells to progression through the entire cell cycle.
